Human adenovirus 31 E4 ORF1 protein (gene: E4 ORF1)
Homo sapiens, Enrichr library Virus-Host PPI P-HIPSTer 2020

Set type: human proteins that interact, or are predicted to interact, with a virus or viral protein
Resource: http://phipster.org/

Genes (45):
- APP (amyloid beta precursor protein)
- ARHGEF4 (Rho guanine nucleotide exchange factor 4)
- ARRB2 (arrestin beta 2)
- ATP1B1 (ATPase Na+/K+ transporting subunit beta 1)
- B2M (beta-2-microglobulin)
- BAG3 (BAG cochaperone 3)
- BRCA1 (BRCA1 DNA repair associated)
- CD8A (CD8 subunit alpha)
- CSNK2A1 (casein kinase 2 alpha 1)
- DUT (deoxyuridine triphosphatase)
- EGFR (epidermal growth factor receptor)
- ELAVL1 (ELAV like RNA binding protein 1)
- EP300 (EP300 lysine acetyltransferase)
- ERVK-9 (endogenous retrovirus group K member 9)
- ESR1 (estrogen receptor 1)
- FN1 (fibronectin 1)
- GRB2 (growth factor receptor bound protein 2)
- HNRNPK (heterogeneous nuclear ribonucleoprotein K)
- HSP90AA1 (heat shock protein 90 alpha family class A member 1)
- HSP90AB1 (heat shock protein 90 alpha family class B member 1)
- ITGA4 (integrin subunit alpha 4)
- KIR3DS1 (killer cell immunoglobulin like receptor, three Ig domains and short cytoplasmic tail 1)
- LILRB1 (leukocyte immunoglobulin like receptor B1)
- LILRB2 (leukocyte immunoglobulin like receptor B2)
- NPM1 (nucleophosmin 1)
- PFAS (phosphoribosylformylglycinamidine synthase)
- RAD23B (RAD23 nucleotide excision repair protein B)
- SFN (stratifin)
- SQSTM1 (sequestosome 1)
- SRC (SRC proto-oncogene, non-receptor tyrosine kinase)
- STAT1 (signal transducer and activator of transcription 1)
- STAT3 (signal transducer and activator of transcription 3)
- SUMO1 (small ubiquitin like modifier 1)
- SUMO2 (small ubiquitin like modifier 2)
- TRIM28 (tripartite motif containing 28)
- TTN (titin)
- TUBB (tubulin beta class I)
- UBC (ubiquitin C)
- VCAM1 (vascular cell adhesion molecule 1)
- YWHAB (tyrosine 3-monooxygenase/tryptophan 5-monooxygenase activation protein beta)
- YWHAE (tyrosine 3-monooxygenase/tryptophan 5-monooxygenase activation protein epsilon)
- YWHAG (tyrosine 3-monooxygenase/tryptophan 5-monooxygenase activation protein gamma)
- YWHAH (tyrosine 3-monooxygenase/tryptophan 5-monooxygenase activation protein eta)
- YWHAQ (tyrosine 3-monooxygenase/tryptophan 5-monooxygenase activation protein theta)
- YWHAZ (tyrosine 3-monooxygenase/tryptophan 5-monooxygenase activation protein zeta)
